Phenotype: lethal (part 6 of 15)
Species: Drosophila melanogaster
Database: FlyBase phenotype annotations (phenotypic class, or the anatomical structure affected)
Description: A phenotype of a population that is the death of all animals in that population at some stage or stages prior to becoming a mature adult, where mature is defined as after adult stage A3 (FBdv:00006012).
Identifier: FBcv:0000351
Parent terms: is a increased mortality during development
Child terms with annotated genes: lethal - all die before end of P-stage (2703)
Aspect: phenotypic class
Further genes annotated only to more specific terms: 1184

Genes whose perturbation gives this phenotype, continued:
- pum: pum<1> (maternal effect) PMID:1459455; pum<Msc> (maternal effect, recessive) PMID:1459455; pum<12> (maternal effect, recessive) PMID:1935684; 6 more
- wdn: wdn<48> (embryonic stage, maternal effect, recessive) PMID:1592256; wdn<181> (embryonic stage, maternal effect, recessive) PMID:1592256; wdn<181> (larval stage, maternal effect, recessive) PMID:1592256; 1 more
- l(1)06: l(1)06<06> (recessive)
- l(2)SH0145: l(2)SH0145<SH0145> (recessive)
- l(1)14Af: l(1)14Af<EM16> (recessive); l(1)14Af<EM16> (recessive) PMID:8943042
- l(2)SH0956: l(2)SH0956<SH0956> (recessive)
- bwk: bwk<P58> (recessive) PMID:8952062
- E(sda)H: E(sda)H<H> (recessive) PMID:12454073
- l(2)SH0498: l(2)SH0498<SH0498> (recessive)
- E(To)6: E(To)6<6> (recessive) PMID:11454766
- rnh1: rnh1<k07409a> (recessive) PMID:9491068; rnh1<k07624> (recessive); rnh1<k07409a> (recessive) PMID:10471706; 1 more
- l(3)88Bc (lethal (3) 88Bc): l(3)88Bc<M1> (recessive) PMID:1516820; l(3)88Bc<M41> (recessive) PMID:1516820
- l(2)k13704: l(2)k13704<k13704> (recessive) PMID:10471706; l(2)k13704<k13704> (recessive)
- CG13032: Ccdc13<2> PMID:40492112
- l(3)82Ea: l(3)82Ea<l18> (recessive); l(3)82Ea<T28> (recessive); l(3)82Ea<T6> (recessive)
- ttk: ttk<E389> (recessive) PMID:8060613; ttk<B330> (recessive) PMID:8060613; ttk<S137208a> (recessive) PMID:9409831; 42 more
- Syt1: Syt1<D37> PMID:8001779; Syt1<D3> PMID:8001779; Syt1<MI02197-GFSTF.0> PMID:25824290; 20 more
- tin: tin<346> PMID:38958007
- trus: trus<1> PMID:40577382
- Ccm3: Ccm3<rev> PMID:23763949
- l(3)73An (lethal (3) 73An): l(3)73An<56> (recessive); l(3)73An<8> (recessive)
- lute: lute<D12> (recessive) PMID:18855900
- l(2)SH0978: l(2)SH0978<SH0978> (recessive)
- ytr (yantar): ytr<k13214> (recessive) PMID:10471706; ytr<k13108> (recessive); ytr<k13214> (recessive)
- l(2)SH1385: l(2)SH1385<SH1385> (recessive)
- l(3)68Fc: l(3)68Fc<2> (recessive) PMID:3130292
- Srf: Srf<1> (recessive)
- l(1)10Ce (lethal (1) 10Ce): l(1)10Ce<12> (recessive); l(1)10Ce<15> (recessive); l(1)10Ce<3> (recessive) PMID:6408464; 4 more
- CG33978: CG33978<B> PMID:39804955
- endos: endos<215-4> PMID:22649080; endos<S067006> (recessive)
- l(3)S094603: l(3)S094603<S094603> (recessive) PMID:9409831; l(3)S094603<S094603> (recessive)
- 14-3-3epsilon: 14-3-3ε<j2B10> (embryonic stage, maternal effect) PMID:8978055; 14-3-3ε<j2B10> (recessive) PMID:10471706; 14-3-3ε<unspecified> (recessive) PMID:11063697; 2 more
- Spase25: Spase25<PG23> (recessive) PMID:11744370
- l(1)10Ci: l(1)10Ci<1> (recessive) PMID:2499512
- l(4)102Fe: l(4)102Fe<BR> (recessive) PMID:11516399; l(4)102Fe<BQ> (recessive) PMID:11516399
- l(1)302-1: l(1)302-1<1> (recessive) PMID:17246887
- CSN4: CSN4<null> (recessive) PMID:15735686; CSN4<k08018> (recessive) PMID:12223399; CSN4<k08018> (recessive) PMID:10471706; 1 more
- l(2)SH1924: l(2)SH1924<SH1924> (recessive)
- l(3)S088501b: l(3)S088501b<S088501b> (recessive) PMID:9409831
- Rpt4: Rpt4<G0227> (recessive); Rpt4<G0114> (recessive); Rpt4<G0345> (recessive)
- l(?)AR111: l(?)AR111<AR111> (recessive) PMID:8798144
- tea: tea<1755> PMID:8056304
- l(1)07: l(1)07<07> (recessive); l(1)07<21> (recessive)
- Alk: Alk<1> (first instar larval stage, recessive) PMID:12855999; Alk<D1347A> PMID:35972154; Alk<1> (embryonic stage, recessive) PMID:12855999; 1 more
- l(2)SH0618: l(2)SH0618<SH0618> (recessive)
- l(2)SH1295: l(2)SH1295<SH1295> (recessive)
- l(3)63Eg: l(3)63Eg<29> PMID:10772789; l(3)63Eg<1619> PMID:10772789; l(3)63Eg<1> PMID:10772789; 1 more
- flz: flz<13> (recessive) PMID:11973305; flz<19> (recessive) PMID:11973305; flz<18> (recessive) PMID:11973305; 4 more
- wat: wat<ΔR> (recessive) PMID:24183938; wat<ΔG> (recessive) PMID:24183938
- lolal: lolal<k07907> (recessive); lolal<k07907> (recessive) PMID:10471706; lolal<k11212> (recessive) PMID:9491068; 3 more
- l(2)SH0799: l(2)SH0799<SH0799> (recessive)
- l(1)75B1 (lethal (1) 75B1): l(1)75B1<MR> (recessive) PMID:6815525
- l(2)SH0105: l(2)SH0105<SH0105> (recessive)
- l(2)39a: l(2)39a<1>
- l(2)k05125a: l(2)k05125a<k05125a> (recessive); l(2)k05125a<k05125a> (recessive) PMID:10471706
- l(3)S104416b: l(3)S104416b<S104416b> (recessive) PMID:9409831
- l(1)19Cc: l(1)19Cc<9> (recessive) PMID:6327461; l(1)19Cc<M221> (recessive) PMID:6415474; l(1)19Cc<8> (recessive) PMID:6327461; 1 more
- l(3)j8B6: l(3)j8B6<j8B6> (recessive) PMID:10471706; l(3)j8B6<j8B6> (recessive)
- Chc: Chc<G0438> (recessive); Chc<G0438> (prepupal stage); Chc<2> (recessive); 13 more
- l(1)ESHS17: l(1)ESHS17<1> (recessive) PMID:3923338
- Pp1-87B: Pp1-87B<87Bg-3> (recessive) PMID:2170019; Pp1-87B<87Bg-1> (recessive) PMID:2170019; Pp1-87B<87Bg-1> PMID:2175717; 6 more
- CycT: CycT<j11B2> (recessive); CycT<j11B2> (recessive) PMID:10471706
- l(1)1Fe: l(1)1Fe<1> PMID:8510653; l(1)1Fe<1> (recessive) PMID:2499512
- l(3)SH131: l(3)SH131<SH131> (recessive)
- kon: kon<SK3> PMID:29051389; kon<SK2> PMID:29051389
- l(2)31Ef: l(2)31Ef<unspecified> (recessive) PMID:8514131; l(2)31Ef<E1-19> (recessive) PMID:8514131; l(2)31Ef<G78> (recessive) PMID:8514131
- Spt-I: Spt-I<SH1626> PMID:16581513; Spt-I<B2> (recessive) PMID:30778062; Spt-I<SH1626> (recessive) PMID:30778062; 6 more
- pic: pic<18>; pic<14>; pic<S026316> (recessive); 29 more
- l(3)7-8: l(3)7-8<1> (recessive) PMID:8208247
- temp: temp<G> PMID:24492843; temp<D> PMID:24492843; temp<A> PMID:24492843; 2 more
- l(2)k11702: l(2)k11702<k11702> (recessive)
- Hsc70-4: Hsc70-4<L3929> (recessive); Hsc70-4<03550> (recessive) PMID:8978055; Hsc70-4<HS1-25> (recessive) PMID:12427870; 4 more
- l(3)88Ae: l(3)88Ae<62> (recessive) PMID:1655566
- Arpc1: Arpc1<Q25sd> (recessive) PMID:11884035; Arpc1<Q25sd> (recessive) PMID:11854308; Arpc1<S37> (recessive); 8 more
- l(3)S082807: l(3)S082807<S082807> (recessive) PMID:9409831
- l(2)NC45: l(2)NC45<NC45> (recessive)
- FeCH: FeCH<CD> PMID:23238725
- l(3)SH031: l(3)SH031<SH031> (recessive)
- l(3)89Ch: l(3)89Ch<M2912> (recessive); l(3)89Ch<M291> (recessive)
- N: N<eU10> (recessive) PMID:8913755; N<int.hs> (heat sensitive) PMID:12049762; N<l1N-ts1> (heat sensitive) PMID:7555709; 133 more
- l(2)04207a: l(2)04207a<04207a> (recessive) PMID:10471706
- l(2)SH2086: l(2)SH2086<SH2086> (recessive)
- l(2)k09021: l(2)k09021<k09021> (recessive)
- l(3)S054515: l(3)S054515<S054515> (recessive) PMID:9409831
- CG2021: CG2021<e43> (recessive) PMID:2511069; CG2021<neo7> (recessive) PMID:10471706; CG2021<neo7> (recessive) PMID:2830671; 1 more
- l(2)SH1419: l(2)SH1419<SH1419> (recessive)
- l(3)L3930: l(3)L3930<L3930> (recessive)
- l(1)291-54: l(1)291-54<1> (recessive) PMID:17246887
- l(1)TK303: l(1)TK303<1> (recessive) PMID:1516819
- l(2)SH0376: l(2)SH0376<SH0376> (recessive)
- l(1)3Am: l(1)3Am<B2.45.10> (recessive) PMID:1996129
- l(3)68.43: l(3)68.43<68.43>
- Hmgs (HMG Coenzyme A synthase): Hmgs<06214> (recessive) PMID:10471706; Hmgs<06214> (pupal stage, recessive) PMID:8978055; Hmgs<unspecified> (pupal stage, recessive) PMID:15998724; 1 more
- l(2)46Eg: l(2)46Eg<unspecified> (semidominant) PMID:11810242
- l(2)SH2069: l(2)SH2069<SH2069> (recessive)
- SNF4Agamma: SNF4Aγ<S012719> (recessive); SNF4Aγ<EP3310> PMID:18285699; SNF4Aγ<MI09417> (recessive) PMID:28561736; 3 more
- shi: shi<1> (recessive, heat sensitive) PMID:28305528; shi<1> (recessive, heat sensitive) PMID:28305529; shi<EM53> (recessive); 49 more
- l(2)k16716: l(2)k16716<k16716> (recessive)
- l(3)S008702: l(3)S008702<S073704> (recessive) PMID:9409831; l(3)S008702<S094713> (recessive) PMID:9409831; l(3)S008702<S008702b> (recessive) PMID:9409831
- l(3)S104509a: l(3)S104509a<S104509a> (recessive) PMID:9409831
- l(3)S055009a: l(3)S055009a<S055009a> (recessive) PMID:9409831
- l(3)S092415b: l(3)S092415b<S092415b> (recessive) PMID:9409831
- l(4)102Ca: l(4)102Ca<1B> (recessive) PMID:9504924
- l(3)76BDt: l(3)76BDt<1> (recessive) PMID:9836641
- l(2)SH0695: l(2)SH0695<SH0695> (recessive)
- su(sable): su(sable)<38> (recessive) PMID:2503417
- beta-Spec: β-Spec<em6> PMID:20573981; β-Spec<G0198> (prepupal stage); β-Spec<G0198> (pupal stage); 9 more
- esg: esg<k16117> (recessive); esg<k08418> (recessive); esg<k01502> (recessive) PMID:9491068; 54 more
- l(1)08: l(1)08<35> (recessive, heat sensitive); l(1)08<23> (recessive); l(1)08<ts08> (recessive)
- CG8320: Tmem208<sfGFP> PMID:38381787
- l(3)s3246: l(3)s3246<s3246> (recessive)
- l(3)A38: l(3)A38<B10> (recessive) PMID:16749923; l(3)A38<B18> (recessive) PMID:16749923; l(3)A38<A38> (recessive) PMID:16749923
- Sh3beta: Sh3β<CC01823> PMID:17194782
- l(3)S078709: l(3)S078709<S078709> (recessive) PMID:9409831
- l(3)68Bg: l(3)68Bg<2> (recessive) PMID:3082712
- CG43155: CG43155<PG107> (recessive) PMID:11744370
- dco: dco<S053813> (recessive); dco<rK215> (recessive) PMID:10471706; dco<rK215> (recessive); 24 more
- l(3)S074606b: l(3)S074606b<S074606b> (recessive) PMID:9409831; l(3)S074606b<S074606b> (recessive)
- l(3)S061318: l(3)S061318<S061318> (recessive) PMID:9409831
- l(2)SH1112: l(2)SH1112<SH1112> (recessive)
- l(1)MZ1: l(1)MZ1<1> (recessive)
- l(2)SH0377: l(2)SH0377<SH0377> (recessive)
- l(2)SH0954: l(2)SH0954<SH0954> (recessive)
- l(2)SH1929: l(2)SH1929<SH1929> (recessive)
- pnut: pnut<rQ348> (recessive); pnut<H2> (recessive) PMID:7972125; pnut<rN498> (recessive); 3 more
- l(2)SH0240: l(2)SH0240<SH0240> (recessive)
- l(1)G0400: l(1)G0400<G0400> (recessive); l(1)G0400<G0400>
- l(1)1Bb: l(1)1Bb<33> (recessive) PMID:6408464; l(1)1Bb<20> (recessive)
- l(2)NC85: l(2)NC85<NC85> (recessive); l(2)NC85<NC117> (recessive)
- l(1)75B5: l(1)75B5<MR> (recessive) PMID:6815525
- Klp10A: Klp10A<24> PMID:22865737; Klp10A<24> (embryonic stage, germline clone, maternal effect) PMID:22865737
- l(2)SH0246: l(2)SH0246<SH0246> (recessive)
- betaggt-I: βggt-I<S-2126> (recessive) PMID:8521512; βggt-I<S-483> (recessive) PMID:8521512; βggt-I<S-2554> (recessive) PMID:8521512; 3 more
- tai: tai<02347> (recessive); tai<k00813> (recessive); tai<k13426> (recessive); 10 more
- ctp: ctp<G0387> (pharate adult stage); ctp<PG139> (recessive) PMID:11744370; ctp<PG134> (recessive) PMID:11744370; 21 more
- 2L2769: 2L2769<2L2769> (recessive) PMID:17603107
- twi: twi<RY50> (recessive, heat sensitive) PMID:8633240; twi<unspecified> (recessive) PMID:11526088
- mtm: mtm<ΔC> PMID:36285521; mtm<ΔN> PMID:36285521
- RPA3: RPA3<G0241> (recessive)
- l(3)S090303: l(3)S090303<S090303> (recessive) PMID:9409831
- l(3)00835: l(3)00835<00835> (recessive) PMID:10471706; l(3)00835<00835> (recessive)
- 2L3547: 2L3547<2L3547> (recessive) PMID:17603107
- fs(1)N: fs(1)N<12> (maternal effect) PMID:2123163; fs(1)N<DH1> (maternal effect, heat sensitive) PMID:2123163
- CG34384: CG34384<MI01574-GFSTF.0> PMID:26102525
- gry: gry<63BD4> (recessive) PMID:1916243; gry<63BD3> (recessive) PMID:1916243; gry<63BD2> (recessive) PMID:1916243; 4 more
- glo: glo<S011046> (recessive); glo<162x> PMID:16516833; glo<S011046> PMID:16516833; 2 more
- grn: grn<2> PMID:1901816; grn<H10> PMID:1901816; grn<05930> (recessive) PMID:7559649; 2 more
- l(3)GL29: l(3)GL29<GL29> (recessive) PMID:16749923
- l(2)SH0624: l(2)SH0624<SH0624> (recessive)
- Sps1: Sps1<k11320> (recessive) PMID:10471706; Sps1<k12303> (recessive) PMID:10471706; Sps1<k12303> (recessive); 2 more
- l(1)1Da: l(1)1Da<1> (recessive) PMID:6408464
- spz: spz<D1> (dominant, maternal effect) PMID:8124709; spz<D1-RPA19> (maternal effect, recessive) PMID:8124709; spz<D1-RPV> (maternal effect, recessive) PMID:8124709; 12 more
- dind (diamond): dind<149> PMID:30120539; dind<721> PMID:32788307
- Six4: Six4<108> PMID:27836963; Six4<131> (partially, pupal stage, recessive) PMID:11470409; Six4<131> (larval stage, partially, recessive) PMID:11470409
- dl: dl<24> (dominant, maternal effect) PMID:1518806; dl<7> (maternal effect) PMID:3089869; dl<8> (maternal effect) PMID:3089869; 17 more
- l(2)SH2011: l(2)SH2011<SH2011> (recessive)
- l(1)7Cb: l(1)7Cb<1> (germline clone, recessive) PMID:2499512; l(1)7Cb<1> (larval stage, recessive) PMID:2499512
- Ada2b: Ada2b<d272> (pharate adult stage) PMID:16135810; Ada2b<d272> (pupal stage P5) PMID:16135810; Ada2b<d842> (pupal stage P5) PMID:16135810; 1 more
- l(2)k04909b: l(2)k04909b<k04909b> (recessive)
- l(1)2Ed: l(1)2Ed<E3.34.12> (recessive) PMID:1996129
- M(1)15DEF: M(1)15DEF<32:49A> (recessive) PMID:3923338; M(1)15DEF<32:16B> (recessive) PMID:3923338; M(1)15DEF<1:4C> (recessive) PMID:3923338
- Vha44: Vha44<MI11080-GFSTF.2> PMID:26102525; Vha44<02836a> (recessive) PMID:10471706; Vha44<02836a> (recessive); 6 more
- l(3)D24: l(3)D24<D24> (recessive) PMID:16749923
- put: put<136> (recessive) PMID:9504926; put<D18> (recessive) PMID:9521913; put<10460> (recessive) PMID:10471706; 8 more
- l(2)SH0608: l(2)SH0608<SH0608> (recessive)
- l(3)S071705: l(3)S071705<S071705> (recessive) PMID:9409831
- Mad: Mad<4-1> (recessive) PMID:8681796; Mad<7-1> (recessive) PMID:8681796; Mad<22-3> (recessive) PMID:8681796; 26 more
- SG13: SG13<SG13> (recessive) PMID:19948010
- comm (commissureless): comm<MI00380-GFSTF.1> PMID:25824290; comm<4> (recessive) PMID:8785048; comm<7> (recessive) PMID:8785048; 6 more
- l(3)S063309: l(3)S063309<S063309> (recessive) PMID:9409831
- l(1)G0422: l(1)G0422<G0422> (recessive)
- Drp1: Drp1<H30> PMID:8001779; Drp1<H22> PMID:8001779; Drp1<D20> PMID:8001779; 4 more
- Actn: Actn<9> (pupal stage, recessive) PMID:3928431; Actn<14> (recessive) PMID:11227797; Actn<19> (recessive) PMID:6408464; 14 more
- l(3)96Bg: l(3)96Bg<1> (recessive)
- l(3)E47: l(3)E47<GL26> (recessive) PMID:16749923; l(3)E47<E47> (recessive) PMID:16749923
- Tim9a: Tim9a<PG151> (recessive) PMID:11744370
- l(2)SH2002: l(2)SH2002<SH2002> (recessive)
- l(2)03728: l(2)03728<03728> (recessive)
- rue: rue<k5> (recessive, heat sensitive) PMID:17249041; rue<k5> (recessive, heat sensitive) PMID:3095179
- l(3)S001407b: l(3)S001407b<S001407b> (recessive); l(3)S001407b<S001407b> (recessive) PMID:9409831
- l(2)28Ba: l(2)28Ba<1> (recessive) PMID:2108904
- l(2)SH1470: l(2)SH1470<SH1470> (recessive)
- Su(Mir)3: Su(Mir)3<1H2-1a> PMID:21625003; Su(Mir)3<1G3-1a> PMID:21625003; Su(Mir)3<1A2-1> PMID:21625003
- Sec8: Sec8<Δ1> PMID:17138868
- l(2)2B: l(2)2B<2B> (recessive) PMID:8070665
- Pgi: Pgi<nNC1> (recessive) PMID:17246217
- gl: gl<ER1085> (recessive) PMID:10655223; gl<DZ1053> (recessive) PMID:10655223; gl<hs.PE> (heat sensitive) PMID:8187644; 1 more
- Pfk: Pfk<06339> (recessive); Pfk<06339> (recessive) PMID:10471706
- ird10 (immune response deficient 10): ird10<1> (recessive) PMID:9510254
- ifc: ifc<2> (recessive) PMID:6414883; ifc<13-3> (recessive) PMID:6441104; ifc<1> (recessive) PMID:6414883; 11 more
- l(1)G0115: l(1)G0115<G0115> (recessive)
- l(1)12Bc (lethal (1) 12Bc): l(1)12Bc<16-154> (recessive)
- RNASEK: RNASEK<NC110> (recessive)
- mira (miranda): mira<ZZ176> (recessive) PMID:9403694; mira<L44> (recessive) PMID:9403694; mira<DEB> (recessive) PMID:9637685; 1 more
- l(3)S043934b: l(3)S043934b<S043934b> (recessive) PMID:9409831
- l(3)64Cg: l(3)64Cg<3-5> (recessive) PMID:8849893; l(3)64Cg<1-4> (recessive) PMID:8849893
- AdipoR: AdipoR<27> (recessive) PMID:25576925
- l(3)S005515b: l(3)S005515b<S005515b> (recessive) PMID:9409831
- tkv: tkv<04415> (recessive) PMID:10471706; tkv<04415> (recessive) PMID:8756722; tkv<5> (recessive) PMID:9006069; 4 more
- l(3)S012613a: l(3)S012613a<S012613a> (recessive)
- l(2)k9: l(2)k9<k9> PMID:11156991
- l(2)SH1541: l(2)SH1541<SH1541> (recessive)
- l(2)08014: l(2)08014<08014> (recessive) PMID:10471706; l(2)08014<08014> (recessive)
- sd-10: sd-10<30> (pharate adult stage, recessive) PMID:14504225; sd-10<30> (pupal stage, recessive) PMID:14504225
- jus: jus<HZ.P1> (recessive) PMID:12454073
- Nmnat (Nicotinamide mononucleotide adenylyltransferase): Nmnat<Δ4790-1> PMID:26616331
- l(1)N27: l(1)N27<1> (recessive)
- l(1)15DFb: l(1)15DFb<14-70> (recessive)
- yki: yki<B5> PMID:18256197; yki<S74,97A> PMID:32032548; yki<S168A.αTub84B> (somatic clone) PMID:17889654; 2 more
- Mmp1 (Matrix metalloproteinase 1): Mmp1<k04809> (recessive) PMID:10471706; Mmp1<k04809> (recessive); Mmp1<W439stop> (pupal stage) PMID:12530966; 2 more
- l(3)ry59: l(3)ry59<1> (recessive) PMID:1849859
- l(3)S069617: l(3)S069617<S069617> (pupal stage, recessive); l(3)S069617<S069617> (larval stage, recessive); l(3)S069617<S069617> (recessive) PMID:9409831
- l(3)S003405b: l(3)S003405b<S003405b> (recessive) PMID:9409831
- l(2)SH0759: l(2)SH0759<SH0759> (recessive)
- alphaCOP: αCOP<2750> PMID:37498742
- tete: tete<R9> (maternal effect) PMID:8107870; tete<R200> (recessive) PMID:8107870; tete<TE99> (recessive) PMID:8107870; 10 more
- l(1)D10.2: l(1)D10.2<D10.2> (recessive) PMID:1379333
- l(2)05006 (lethal (2) 05006): l(2)05006<05006> (recessive) PMID:10471706; l(2)05006<05006> (recessive)
- knk: knk<unspecified> PMID:16339194
- Sxl::U2af65: Sxl::U2af65<RS-Sx.hs> (male) PMID:9207093; Sxl::U2af65<USx.hs> (male) PMID:9207093
- l(1)G0433: l(1)G0433<G0433> (recessive)
- l(3)01969: l(3)01969<01969> (recessive); l(3)01969<01969> (recessive) PMID:10471706
- l(2)08492: l(2)08492<k10320> (recessive); l(2)08492<k10320> (recessive) PMID:10471706; l(2)08492<08492> (recessive) PMID:10471706; 1 more
- vn: vn<79> (recessive) PMID:8806825; vn<65> (recessive) PMID:8806825; vn<ddd-13> (heat sensitive) PMID:8806825; 9 more
- l(2)k00803: l(2)k00803<k00803> (recessive) PMID:9491068
- l(2)39DEe: l(2)39DEe<C704> PMID:17249097
- l(1)TK114: l(1)TK114<1> (recessive) PMID:1516819
- l(3)CG1: l(3)CG1<5> (recessive) PMID:12137948; l(3)CG1<11> (recessive) PMID:12137948; l(3)CG1<14> (recessive) PMID:12137948
- byn: byn<5> (recessive) PMID:9012492; byn<apro> (recessive) PMID:28306069; byn<2> (recessive) PMID:9012492
- l(3)ry6: l(3)ry6<1> (recessive) PMID:1849859
- l(2)SH2172: l(2)SH2172<SH2172> (recessive)
- l(2)k08625: l(2)k08625<k08625> (recessive) PMID:9491068
- l(2)CP241: l(2)CP241<unspecified> (recessive)
- l(3)S134306a: l(3)S134306a<S134306a> (recessive) PMID:9409831
- mir-bft: mir-bft<97> (recessive) PMID:12019237; mir-bft<225> (recessive) PMID:12019237
- l(2)SH0449: l(2)SH0449<SH0449> (recessive)
- sta: sta<lp157>; sta<lp62>; sta<lp54>; 40 more
- Spps: Spps<1> (pharate adult stage, recessive) PMID:20627963; Spps<1> (germline clone, pharate adult stage) PMID:20627963
- l(3)SH044: l(3)SH044<SH044> (recessive)
- Alp4: Alp4<07028> (recessive) PMID:10471706
- l(2)SH0609: l(2)SH0609<SH0609> (recessive)
- l(3)84Fk: l(3)84Fk<1> PMID:1901816; l(3)84Fk<2> PMID:1901816
- Low: Low<1> (recessive) PMID:9747711; Low<1> (recessive) PMID:9215896
- l(3)65ACe: l(3)65ACe<K86> (recessive) PMID:7828848; l(3)65ACe<E94> (recessive) PMID:7828848; l(3)65ACe<DD67> (recessive) PMID:7828848
- l(3)S042228: l(3)S042228<S042228> (recessive); l(3)S042228<S042228> (recessive) PMID:9409831
- ct: ct<J1> (male) PMID:17248634; ct<D38.1> (recessive) PMID:2115618; ct<hs.PB> PMID:8056307; 74 more
- ptc: ptc<rH075> (recessive); ptc<rH075> (recessive) PMID:10471706; ptc<H40> (recessive) PMID:10328928; 19 more
- l(3)10532: l(3)10532<10532> (recessive) PMID:8798144
- ix: ix<PH> (recessive) PMID:7789766
- l(2)SH1722: l(2)SH1722<SH1722> (recessive)
- l(3)S048301a: l(3)S048301a<S048301a> (recessive)
- l(1)adl6 (lethal (1) adl6): l(1)adl6<1> (heat sensitive) PMID:17246331
- l(3)S002302: l(3)S002302<S012311> (recessive) PMID:9409831; l(3)S002302<S025247> (recessive) PMID:9409831; l(3)S002302<S002302> (larval stage, recessive); 1 more
- l(3)06266: l(3)06266<06266> (recessive) PMID:8798144
- l(1)TK307: l(1)TK307<1> (recessive) PMID:1516819
- thic: thic<1> (heat sensitive)
- l(3)71CDa: l(3)71CDa<E71> (recessive); l(3)71CDa<E3> (recessive)
- l(3)S007818b: l(3)S007818b<S007818b> (recessive) PMID:9409831
- l(3)L1910: l(3)L1910<L1910> (recessive) PMID:10471706; l(3)L1910<L1910> (recessive)
- l(3)S101003b: l(3)S101003b<S101003b> (recessive) PMID:9409831
- pnt: pnt<rG324> (recessive); pnt<03680> (recessive) PMID:8033205; pnt<AP553> (recessive) PMID:10655223; 31 more
- l(2)k11118: l(2)k11118<k11118> (recessive); l(2)k11118<k11118> (recessive) PMID:10471706
- l(2)SH1914: l(2)SH1914<SH1914> (recessive)
- Grip163: Grip163<CB05139> PMID:17194782
- l(3)S081610b: l(3)S081610b<S081610b> (recessive) PMID:9409831
- l(2)SH0373: l(2)SH0373<SH0373> (recessive)
- l(2)SH0277: l(2)SH0277<SH0277> (recessive)
- l(1)22: l(1)22<22> (recessive)
- l(2)39DEf: l(2)39DEf<I4> PMID:17249097
- pck: pck<G0012> (recessive); pck<G0044> (recessive)
- l(3)S094204: l(3)S094204<S094204> (recessive) PMID:9409831; l(3)S094204<S094204> (recessive)
- jar: jar<R235> (recessive) PMID:15454264; jar<2095> (recessive); jar<1646> (recessive); 3 more
- l(2)SH1751: l(2)SH1751<SH1751> (recessive)
- l(3)S086405 (lethal (3) S086405): l(3)S086405<S086405> (recessive)
- l(2)SH0987: l(2)SH0987<SH0987> (recessive)
- l(2)46DEb: l(2)46DEb<9> (recessive) PMID:7556894
- l(3)EY09182: l(3)EY09182<EY09182> (recessive)
- E(w[a])706: E(w<a>)706<E706> (recessive) PMID:1849643
- l(3)tk12: l(3)tk12<tk12> (recessive)
- l(1)294-31: l(1)294-31<1> (recessive) PMID:17246887
- l(1)G0152: l(1)G0152<G0152> (pupal stage); l(1)G0152<G0152> (recessive); l(1)G0152<G0152> (adult stage); 1 more
- l(3)S070204: l(3)S070204<S070204> (recessive) PMID:9409831
- dor: dor<29> (recessive); dor<29> (recessive) PMID:3923338; dor<8> PMID:6777125; 5 more
- l(2)SH1672: l(2)SH1672<SH1672> (recessive)
- orb::orb2: orb::orb2<RBD.GFP> PMID:23083740
- DTD45.10: DTD45.10<45.10> (recessive) PMID:11156991
- RpL19: RpL19<ex16> (recessive) PMID:8297785; RpL19<ex51> (recessive) PMID:8297785; RpL19<k03704> (recessive) PMID:10471706; 4 more
- AT76-2A: AT76-2A<2A> (recessive)
- did: did<1> (recessive) PMID:17248839
- l(3)S063319: l(3)S063319<S063319> (recessive) PMID:9409831; l(3)S063319<S063319> (recessive)
- l(1)ESHS49: l(1)ESHS49<1> (recessive) PMID:3923338
- Nrk: Nrk<k14301> (recessive)
- l(3)neo39: l(3)neo39<1> (recessive) PMID:10471706; l(3)neo39<1> (recessive) PMID:2830671
- Prosbeta2: Prosβ2<1> (larval stage, recessive) PMID:9872961; Prosβ2<1> (dominant, pupal stage, heat sensitive) PMID:9872961; Prosβ2<1> (dominant, heat sensitive) PMID:2463162; 3 more
- l(3)S058712b: l(3)S058712b<S058712b> (recessive) PMID:9409831
- sloth1: sloth1<KO> (male) PMID:36346220; sloth1<KO>
- l(2)SH0714: l(2)SH0714<SH0714> (recessive)
- l(3)SH048: l(3)SH048<SH048> (recessive)
- l(1)N37: l(1)N37<1> (recessive)
- Cyp6t3: bb<flex-3> (female, recessive) PMID:11222155; bb<flex-1> (female, recessive) PMID:11222155; bb<flex-2> (female, recessive) PMID:11222155; 11 more
- l(3)93Fb (lethal (3) 93Fb): l(3)93Fb<1> (recessive) PMID:17246190
- l(2)DJ690: l(2)DJ690<DJ690> (recessive)
- cal1: cal1<MB04866> (recessive) PMID:20940262
- Two-b: Two-b<100> (recessive); Two-b<1> (recessive)
- oaf: oaf<T57> PMID:8001779; oaf<T28> (recessive) PMID:7768442; oaf<8.33> (recessive) PMID:7768442; 6 more
- Chpf: Chpf<PL61> (recessive) PMID:11744370; Chpf<PL69> (recessive) PMID:11744370
- pxl: pxl<1> (heat sensitive)
- l(3)S136708: l(3)S136708<S136708> (recessive) PMID:9409831
- l(2)46Df: l(2)46Df<699> PMID:8056304; l(2)46Df<2761> PMID:8056304
- l(2)k09903: l(2)k09903<k09903> (recessive)
- l(2)SH0613: l(2)SH0613<SH0613> (recessive)
- robo1: robo1<Δ1> PMID:27265393; robo1<Δ2> PMID:27265393; robo1<4> (recessive) PMID:17565966
- l(3)S058407: l(3)S058407<S058407> (recessive) PMID:9409831
- rswl: rswl<07838> (recessive); rswl<07838> (recessive) PMID:10471706
- l(3)93DFg: l(3)93DFg<E20> (recessive) PMID:8603594
- l(2)SH0942: l(2)SH0942<SH0942> (recessive)
- l(3)64Bf: l(3)64Bf<C820> (recessive) PMID:8208247
- l(2)31Eg: l(2)31Eg<unspecified> (recessive) PMID:8514131
- l(3)08126: l(3)08126<j2B3> (recessive) PMID:10471706; l(3)08126<08126> (recessive) PMID:10471706; l(3)08126<j2B3> (recessive); 1 more
- l(3)S108310a: l(3)S108310a<S108310a> (recessive) PMID:9409831; l(3)S108310a<S108310a> (recessive)
- Mdh2: Mdh2<psg7c> PMID:24374353
- IntS11 (Integrator 11): IntS11<CR70043-KO-kG4> PMID:37054711
- l(3)93DFi: l(3)93DFi<E30> (recessive) PMID:8603594
- Wnk: Wnk<ex22>; Wnk<ex22> PMID:37819975; Wnk<EY18> (recessive) PMID:23383144; 2 more
- 2L3311: 2L3311<2L3311> (recessive) PMID:17603107
- l(3)S083902b: l(3)S083902b<S083902b> (recessive) PMID:9409831
- l(2)SH1230: l(2)SH1230<SH1230> (recessive)
- l(3)84Dc: l(3)84Dc<r19> (recessive) PMID:17249041; l(3)84Dc<1> PMID:1901816; l(3)84Dc<3> (recessive) PMID:17249041; 9 more
- l(2)05327b: l(2)05327b<05327b> (recessive) PMID:10471706; l(2)05327b<05327b> (recessive)
- mahe: mahe<PG127> (recessive) PMID:11744370
- l(3)S006313: l(3)S006313<S006313> PMID:16143620
- l(3)61Db: l(3)61Db<12B> (recessive) PMID:1655566
- l(3)j5C7: l(3)j5C7<j5C7> (recessive); l(3)j5C7<j5C7> (recessive) PMID:10471706
- l(1)G0226: l(1)G0226<G0226> (recessive)
- l(2)Mai179: l(2)Mai179<Mai179> (recessive) PMID:11223816
- l(1)18DEa: l(1)18DEa<4> (recessive) PMID:9136014; l(1)18DEa<2> (recessive) PMID:9136014; l(1)18DEa<7> (recessive) PMID:9136014; 3 more
- Eip75B: Eip75B<02093> (recessive); Eip75B<03338> (recessive); Eip75B<CB05160> PMID:17194782; 21 more
- l(2)SH0701: l(2)SH0701<SH0701> (recessive)
- l(1)G0141: l(1)G0141<G0141> (pharate adult stage); l(1)G0141<G0141> (pupal stage); l(1)G0141<G0141> (larval stage); 2 more
- l(3)DTS4: l(3)DTS4<1> (dominant, heat sensitive) PMID:4349421; l(3)DTS4<1> (dominant, heat sensitive) PMID:15166147
- Su(Mir)1-1A2-2: Su(Mir)1-1A2-2<1A2-2> PMID:21625003
- l(2)SH1207: l(2)SH1207<SH1207> (recessive)
- IntS6: IntS6<PG135> (recessive) PMID:11744370; IntS6<PL99> (recessive) PMID:11744370
- l(2)40Fc: l(2)40Fc<1> PMID:6428976
- pie: pie<E1-2> PMID:14704172; pie<QM47> (recessive) PMID:14704172; pie<54> (recessive) PMID:14704172; 3 more
- l(2)31Ed: l(2)31Ed<unspecified> (recessive) PMID:8514131
- l(3)84Bc: l(3)84Bc<1> (recessive) PMID:17249041; l(3)84Bc<1> (recessive) PMID:3095179
- l(2)k05113a: l(2)k05113a<k05113a> (recessive) PMID:10471706
- l(1)L18: l(1)L18<1> (recessive)
- l(3)S024120: l(3)S024120<S024120> (recessive); l(3)S024120<S024120> (recessive) PMID:9409831
- kcc: kcc<Ad-4> (recessive) PMID:16943550; kcc<Ad-4> (recessive); kcc<P20-180> (recessive) PMID:16943550; 1 more
- l(3)ry125b: l(3)ry125b<1> (recessive) PMID:1849859
- Ino80: Ino80<ex64> PMID:24468295
- snRNA:U1:21D::snRNA:U1:82Ea: snRNA:U1:21D::snRNA:U1:82Ea<3G> (recessive) PMID:7828820
- l(3)B197: l(3)B197<L18C> (recessive); l(3)B197<B197> (recessive)
- l(2)32Ae (lethal (2) 32Ae): l(2)32Ae<unspecified> (recessive) PMID:8514131
- l(1)adl2: l(1)adl2<1> (heat sensitive) PMID:17246331
- l(4)102CDh: l(4)102CDh<1> (recessive) PMID:5569209; l(4)102CDh<1> (recessive); l(4)102CDh<2> (recessive) PMID:14170379; 4 more
- l(2)SH0951: l(2)SH0951<SH0951> (recessive)
- 20-51: 20-51<20-51> (recessive) PMID:12930750
- udd: udd<null> PMID:35037046
- E(zip)12-5: E(zip)12-5<12-5> (recessive) PMID:14668391
- l(1)12Ca: l(1)12Ca<7-98> (recessive)
- l(2)28Bb: l(2)28Bb<1> (recessive) PMID:2108904
- l(3)L3560: l(3)L3560<L3560> (recessive) PMID:10471706; l(3)L3560<L3560> (recessive)
- Tom40: Tom40<G0216> (recessive)
- dachs: dachs<GC13> PMID:27692068; dachs<c00146> (recessive) PMID:14981521
- l(3)113: l(3)113<113> (recessive) PMID:11156994
- l(3)mbt: l(3)mbt<unspecified> (heat sensitive) PMID:2125556; l(3)mbt<ts1> (heat sensitive) PMID:2518684
- Baldspot: Baldspot<03234> (recessive); Baldspot<03229> (recessive); Baldspot<06519> (recessive); 7 more
- l(3)73Al: l(3)73Al<218> (recessive)
- Mod(var)1173: Mod(var)1173<1173> (recessive) PMID:11901117
- l(3)68Ae: l(3)68Ae<2> (recessive) PMID:3082712
- l(2)SH0912: l(2)SH0912<SH0912> (recessive)
- l(2)SH0037: l(2)SH0037<SH0037> (recessive)
- brn: brn<l.6P6> (maternal effect, recessive) PMID:2499512; brn<l.6P6> (neurogenic phenotype) PMID:2499512; brn<l.6P6> (neurogenic phenotype) PMID:1483386; 7 more
- velo: velo<LL05207> PMID:22699913; velo<LL05209> PMID:22699913; velo<e01260> PMID:22699913
- sli (slit): sli<550> (recessive) PMID:11404414; sli<E-158> (recessive) PMID:11404414; sli<E-158> (recessive) PMID:2242162; 13 more
- sisA (sisterless A): sisA<2> (female, recessive) PMID:10790394; sisA<4> (male, recessive, heat sensitive) PMID:10790394; sisA<4> (female, recessive) PMID:10790394; 10 more
- l(1)10P4: l(1)10P4<1> (recessive) PMID:2499512
- Hr4: Hr4<PL78> (recessive) PMID:11744370; Hr4<17C9>
- fs(1)M103: fs(1)M103<1> (maternal effect); fs(1)M103<2> (maternal effect)
- l(2)k09931: l(2)k09931<k09925> (recessive) PMID:9491068
- l(1)16Ca: l(1)16Ca<17-185> (recessive); l(1)16Ca<16-16> (recessive); l(1)16Ca<17-266> (recessive)
- l(1)2Fg: l(1)2Fg<B2.27.14> (recessive) PMID:1996129; l(1)2Fg<AS2.11> (recessive) PMID:1996129
- SR3-7: SR3-7<XS-5R> (recessive) PMID:8722784; SR3-7<S-499> (recessive) PMID:8722784
- l(3)rL203: l(3)rL203<rL203> (recessive); l(3)rL203<rL203> (recessive) PMID:10471706
- l(2)IR30: l(2)IR30<IR30> (recessive) PMID:9223313
- l(3)S143907: l(3)S143907<S143907> (recessive) PMID:9409831
- l(3)S008418: l(3)S008418<S148318> (recessive) PMID:9409831; l(3)S008418<S148318> (recessive); l(3)S008418<S009223> (recessive) PMID:9409831; 9 more
- l(2)SH0255: l(2)SH0255<SH0255> (recessive)
- l(2)SH1808: l(2)SH1808<SH1808> (recessive)
- l(2)SH0798: l(2)SH0798<SH0798> (recessive)
- EY3-4 (EY3-4): EY3-4<xII790> (recessive) PMID:10655223; EY3-4<x1S805> (recessive) PMID:10655223
- l(2)SH0454: l(2)SH0454<SH0454> (recessive)
- l(2)46Cm: l(2)46Cm<78-10> (recessive) PMID:7729689; l(2)46Cm<78-10> PMID:11810242
- l(3)82CDc: l(3)82CDc<C931> (recessive); l(3)82CDc<l14> (recessive); l(3)82CDc<l6> (recessive)
- l(3)S086112: l(3)S086112<S086112> (recessive) PMID:9409831; l(3)S086112<S086112> (recessive)
- l(2)k06107: l(2)k06107<k06107> (recessive)
- l(2)SH0490: l(2)SH0490<SH0490> (recessive)
- l(2)SH1134: l(2)SH1134<SH1134> (recessive)
- fs(1)M21: fs(1)M21<1> (rescuable maternal effect)
- l(2)SH0266: l(2)SH0266<SH0266> (recessive)
- l(3)S030305: l(3)S030305<S030305> (recessive)
- asf1: asf1<LA00872> (recessive)
- l(2)SH0389: l(2)SH0389<SH0389> (recessive)
- l(2)NC14: l(2)NC14<NC54> (recessive); l(2)NC14<NC14> (recessive)
- l(3)S001012: l(3)S001012<S001012> (recessive) PMID:9409831; l(3)S001012<S001012> (recessive)
- Washed-eye: Washed-eye<1> (recessive)
- egh: egh<9pp4> PMID:15611100; egh<7> PMID:16979554; egh<27> (germline clone, maternal effect, recessive) PMID:9012507; 40 more
- Antp::Scr: Antp::Scr<ASH.hs> (heat sensitive) PMID:7900989; Antp::Scr<AmSC.hs.Tag:MYC> (heat sensitive) PMID:7900989; Antp::Scr<ASHC.hs> (heat sensitive) PMID:7900989
- l(2)46Fb: l(2)46Fb<unspecified> (semidominant) PMID:11810242; l(2)46Fb<83-21> (recessive) PMID:7929140; l(2)46Fb<29-42> (recessive) PMID:7929140; 8 more
- l(3)S113302: l(3)S113302<S113302> PMID:16143620
- Su(PDS)P80 (Su(PDS)P80): Su(PDS)P80<P80> (recessive) PMID:15579693
- par-6: par-6<29VV> (recessive) PMID:21750259; par-6<15N> (recessive) PMID:21750259
- l(1)G0452: l(1)G0452<G0452> (recessive)
- scu: scu<A>; scu<4058> (recessive) PMID:9585418; scu<4058> (recessive) PMID:2116353; 6 more
- mus105: mus105<A1> (recessive) PMID:2499512
- l(1)adl8: l(1)adl8<1> PMID:17246331
- l(1)G0498: l(1)G0498<G0498> (recessive)
- l(3)S136808b: l(3)S136808b<S136808b> (recessive) PMID:9409831
